Paralichthys olivaceus: curated Gene Ontology annotations
Source: UniProt-GOA
Evidence codes: IDA direct assay; IPI physical interaction; ISS sequence or structural similarity; TAS traceable author statement

cellular response to UV-B (biological process, GO:0071493)
- F8RWT7 (LIM zinc-binding domain-containing protein): involved in, ISS

cellular response to antibiotic (biological process, GO:0071236)
- F8RWT7: involved in, ISS

cellular response to bacterial lipoprotein (biological process, GO:0071220)
- B2Z449 (Cystatin-B): involved in, IPI with UniProtKB:B2Z449 in interaction with taxon 870963 PMID:23648289

cellular response to glucocorticoid stimulus (biological process, GO:0071385)
- nr3c1 (Glucocorticoid receptor): involved in, ISS

cellular response to steroid hormone stimulus (biological process, GO:0071383)
- nr3c1: involved in, ISS

complement activation (biological process, GO:0006956)
- c8b (Complement component C8 beta chain): involved in, ISS

complement activation, GZMK pathway (biological process, GO:0160257)
- c8b: involved in, ISS

glucose homeostasis (biological process, GO:0042593)
- il6 (Interleukin-6): involved in, ISS

hepatocyte proliferation (biological process, GO:0072574)
- il6: involved in, ISS

interleukin-6-mediated signaling pathway (biological process, GO:0070102)
- il6: involved in, ISS

intrinsic apoptotic signaling pathway in response to DNA damage (biological process, GO:0008630)
- F8RWT7: involved in, ISS

liver regeneration (biological process, GO:0097421)
- il6: involved in, ISS

mRNA stabilization (biological process, GO:0048255)
- B9UCL2 (Glucagon / GIP / secretin / VIP family domain-containing protein): involved in, ISS

positive regulation of receptor signaling pathway via STAT (biological process, GO:1904894)
- il6: involved in, ISS

positive regulation of transcription by RNA polymerase II (biological process, GO:0045944)
- nr3c1: involved in, ISS

prolactin secretion (biological process, GO:0070459)
- B9UCL2: involved in, ISS

regulation of glucagon secretion (biological process, GO:0070092)
- il6: involved in, ISS

regulation of insulin secretion (biological process, GO:0050796)
- il6: involved in, ISS

removal of superoxide radicals (biological process, GO:0019430)
- sod1 (Superoxide dismutase [Cu-Zn]): involved in, TAS PMID:11290457

response to activity (biological process, GO:0014823)
- il6: involved in, ISS

response to antibiotic (biological process, GO:0046677)
- Hsp90alpha (Histidine kinase/HSP90-like ATPase domain-containing protein): involved in, ISS

response to cold (biological process, GO:0009409)
- Hsp90alpha: involved in, ISS

response to estrogen (biological process, GO:0043627)
- Q6K045 (Histidine kinase/HSP90-like ATPase domain-containing protein): involved in, ISS (occurs in liver)
- Hsp90beta (Histidine kinase/HSP90-like ATPase domain-containing protein): involved in, ISS (occurs in liver)

response to heat (biological process, GO:0009408)
- Hsp90alpha: involved in, ISS

response to zinc ion (biological process, GO:0010043)
- F8RWT7: involved in, ISS

vascular endothelial growth factor production (biological process, GO:0010573)
- il6: involved in, ISS

cytoplasm (cellular component, GO:0005737)
- rpl31 (Large ribosomal subunit protein eL31): located in, ISS
- F8RWT7: located in, ISS
- Q6K045: located in, ISS (part of liver)
- B2Z449: located in, ISS
- nr3c1: located in, ISS
- sod1: located in, TAS PMID:11290457
- Hsp90beta: located in, ISS (part of liver)

cytoskeleton (cellular component, GO:0005856)
- E5LAD1 (Beta-actin): located in, ISS

dense body (cellular component, GO:0097433)
- E5LAD1: located in, ISS

extracellular region (cellular component, GO:0005576)
- B2Z450 (Cystatin-C): located in, ISS
- il6: located in, ISS
- c8b: located in, ISS

focal adhesion (cellular component, GO:0005925)
- E5LAD1: located in, ISS

membrane attack complex (cellular component, GO:0005579)
- c8b: part of, ISS

mitochondrial inner membrane (cellular component, GO:0005743)
- mt-cyb (Cytochrome b): located in, ISS

mitochondrion (cellular component, GO:0005739)
- nr3c1: located in, ISS

nuclear speck (cellular component, GO:0016607)
- nr3c1: located in, ISS

nucleus (cellular component, GO:0005634)
- Q6K045: located in, ISS (part of liver)
- nr3c1: located in, ISS
- Hsp90beta: located in, ISS (part of liver)

other organism cell membrane (cellular component, GO:0044218)
- c8b: is active in, ISS

plasma membrane (cellular component, GO:0005886)
- calcrl (Calcitonin gene-related peptide type 1 receptor): located in, ISS
- E5LAD1: located in, ISS

DNA-binding transcription factor activity (molecular function, GO:0003700)
- nr3c1: enables, ISS

RNA binding (molecular function, GO:0003723)
- endou (Uridylate-specific endoribonuclease): enables, ISS

RNA endonuclease activity (molecular function, GO:0004521)
- endou: enables, ISS

cysteine-type endopeptidase inhibitor activity (molecular function, GO:0004869)
- B2Z450: enables, IDA PMID:23649306
- B2Z449: enables, IDA PMID:23648289

nuclear receptor activity (molecular function, GO:0004879)
- nr3c1: enables, ISS
- thrb (Thyroid hormone receptor beta): enables, ISS

peptide binding (molecular function, GO:0042277)
- F8RWT7: enables, ISS

protein homodimerization activity (molecular function, GO:0042803)
- ifng (Interferon gamma): enables, IDA PMID:29742458

steroid binding (molecular function, GO:0005496)
- nr3c1: enables, ISS

steroid hormone binding (molecular function, GO:1990239)
- nr3c1: enables, ISS

superoxide dismutase activity (molecular function, GO:0004784)
- sod1: enables, IDA PMID:11290457

thyroid hormone binding (molecular function, GO:0070324)
- thrb: enables, ISS

type II interferon receptor binding (molecular function, GO:0005133)
- ifng: enables, IDA PMID:29742458

zinc ion binding (molecular function, GO:0008270)
- F8RWT7: enables, ISS
